oculocutaneous albinism
Rattus norvegicus, Alliance of Genome Resources disease annotations

A syndrome characterized by abnormal pigmentation of the skin, hair and eyes.

Identifier: DOID:0050632
Synonyms: tyrosinase-negative albinism; tyrosinase-positive albinism; yellow mutant albinism
Parent terms: is a autosomal recessive disease; is a syndrome; is a Albinism
Child terms with annotated genes: Tietz syndrome (1); Nonsyndromic Oculocutaneous Albinism (7); Syndromic Oculocutaneous Albinism (27)
Evidence codes: IAGP association of genotype and phenotype; IEA electronic annotation

Associated genes (7):
- Hps1 (HPS1, biogenesis of lysosomal organelles complex 3 subunit 1): implicated via orthology, IEA based on HPS1 (Hsa)
- Tyrp1 (tyrosinase-related protein 1): implicated via orthology, IEA based on TYRP1 (Hsa), tyr-6 (Cel)
- Oca2 (OCA2 melanosomal transmembrane protein): implicated via orthology, IEA based on OCA2 (Hsa), Oca2 (Mmu)
- Nsf (N-ethylmaleimide sensitive factor, vesicle fusing ATPase): implicated via orthology, IEA based on nsfb (Dre)
- Slc45a2 (solute carrier family 45, member 2): implicated via orthology, IEA based on Slc45a2 (Mmu)
- Dct (dopachrome tautomerase): implicated via orthology, IEA based on DCT (Hsa), dct (Dre), tyr-6 (Cel)
- Tyr (tyrosinase): implicated via orthology, IEA based on TYR (Hsa), Tyr (Mmu), tyr (Dre) | implicated, IAGP PMID:15760344

Further genes annotated to more specific terms (30):
- Ap3b1 (adaptor related protein complex 3 subunit beta 1)
- Ap3d1 (adaptor related protein complex 3 subunit delta 1)
- Bloc1s1 (biogenesis of lysosomal organelles complex-1, subunit 1)
- Bloc1s2 (biogenesis of lysosomal organelles complex-1, subunit 2)
- Bloc1s3 (biogenesis of lysosomal organelles complex-1, subunit 3)
- Bloc1s4 (biogenesis of lysosomal organelles complex 1 subunit 4)
- Bloc1s5 (biogenesis of lysosomal organelles complex 1 subunit 5)
- Bloc1s6 (biogenesis of lysosomal organelles complex 1 subunit 6)
- Ccl5 (C-C motif chemokine ligand 5)
- Ccz1 (CCZ1 vacuolar protein trafficking and biogenesis associated)
- Cxcr4 (C-X-C motif chemokine receptor 4)
- Dtnbp1 (dystrobrevin binding protein 1)
- Hps3 (HPS3, biogenesis of lysosomal organelles complex 2 subunit 1)
- Hps4 (HPS4, biogenesis of lysosomal organelles complex 3 subunit 2)
- Hps5 (HPS5, biogenesis of lysosomal organelles complex 2 subunit 2)
- Hps6 (HPS6, biogenesis of lysosomal organelles complex 2 subunit 3)
- Kxd1 (KxDL motif containing 1)
- Lrmda (leucine rich melanocyte differentiation associated)
- Lyst (lysosomal trafficking regulator)
- Mc1r (melanocortin 1 receptor)
- Mitf (melanocyte inducing transcription factor)
- Rab27a (RAB27A, member RAS oncogene family)
- Rab38 (RAB38, member RAS oncogene family)
- Rabggta (Rab geranylgeranyltransferase subunit alpha)
- Slc24a5 (solute carrier family 24 member 5)
- Slc7a11 (solute carrier family 7 member 11)
- Snapin (SNAP-associated protein)
- Vps33a (VPS33A core subunit of CORVET and HOPS complexes)
- Wdfy3 (WD repeat and FYVE domain containing 3)
- Wdfy4 (WDFY family member 4)
